Relations of Homo sapiens ZNF747 in MSigDB transcription factor motif sets, through Pathway Commons

ZNF747 has its expression controlled by YY1.